# negative regulation of cell differentiation

Organism: Homo sapiens
Source: Gene Ontology annotations
Aspect: biological process
Further genes annotated only to more specific terms: 542
Evidence codes: IDA direct assay; IEA electronic annotation; IEP expression pattern; IMP mutant phenotype; ISS sequence or structural similarity; NAS non-traceable author statement; TAS traceable author statement

Any process that stops, prevents, or reduces the frequency, rate or extent of cell differentiation.

Genes annotated directly (25):
- BRD9 (bromodomain containing 9): involved in, NAS PMID:30510198
- SMARCC1 (SWI/SNF related BAF chromatin remodeling complex subunit C1): involved in, NAS PMID:30510198
- NOTCH4 (notch receptor 4): involved in, NAS PMID:11823422
- SMARCA2 (SWI/SNF related BAF chromatin remodeling complex subunit ATPase 2): involved in, NAS PMID:30510198
- SMARCD1 (SWI/SNF related BAF chromatin remodeling complex subunit D1): involved in, NAS PMID:30510198
- SINHCAF (SIN3-HDAC complex associated factor): involved in, ISS; IEA
- BICRAL (BICRA like chromatin remodeling complex associated protein): involved in, NAS PMID:30510198
- CDK6 (cyclin dependent kinase 6): involved in, TAS PMID:16294322
- SMARCA4 (SWI/SNF related BAF chromatin remodeling complex subunit ATPase 4): involved in, NAS PMID:30510198
- ACTL6A (actin like 6A): involved in, NAS PMID:30510198
- BCL7A (BAF chromatin remodeling complex subunit BCL7A): involved in, NAS PMID:30510198
- SUZ12 (SUZ12 polycomb repressive complex 2 subunit): involved in, IMP PMID:19847889
- HOPX (HOP homeobox): acts upstream of or within, IDA PMID:17576768
- PRAME (PRAME nuclear receptor transcriptional regulator): involved in, IDA PMID:16179254; IEA
- ACTB (actin beta): involved in, NAS PMID:30510198
- POU4F2 (POU class 4 homeobox 2): involved in, ISS; IEA
- DSP (desmoplakin): involved in, IMP PMID:17475244
- ANP32B (acidic nuclear phosphoprotein 32 family member B): involved in, IDA PMID:22705300
- BICRA (BRD4 interacting chromatin remodeling complex associated protein): involved in, NAS PMID:30510198
- TENT5C (terminal nucleotidyltransferase 5C): involved in, IMP PMID:32433990
- ACTL6B (actin like 6B): involved in, NAS PMID:30510198
- BCL7B (BAF chromatin remodeling complex subunit BCL7B): involved in, NAS PMID:30510198
- SS18 (SS18 subunit of BAF chromatin remodeling complex): involved in, NAS PMID:30510198
- BCL7C (BAF chromatin remodeling complex subunit BCL7C): involved in, NAS PMID:30510198
- TGFB1 (transforming growth factor beta 1): involved in, IEP PMID:19357233

Genes annotated directly: involved in, IEA (37):
- PRAMEF22 (PRAME family member 22)
- PRAMEF4 (PRAME family member 4)
- OVOL2 (ovo like zinc finger 2)
- PRAMEF12 (PRAME family member 12)
- PRAMEF1 (PRAME family member 1)
- MIR448 (microRNA 448)
- OVOL3 (ovo like zinc finger 3)
- DLK1 (delta like non-canonical Notch ligand 1)
- SOSTDC1 (sclerostin domain containing 1)
- PRAMEF27 (PRAME family member 27)
- WNT1 (Wnt family member 1)
- PRAMEF20 (PRAME family member 20)
- PRAMEF17 (PRAME family member 17)
- PRAMEF15 (PRAME family member 15)
- PRAMEF2 (PRAME family member 2)
- PRAMEF9 (PRAME family member 9)
- SHOC2 (SHOC2 leucine rich repeat scaffold protein)
- NOG (noggin)
- PRAMEF25 (PRAME family member 25)
- PRAMEF19 (PRAME family member 19)
- SMAD6 (SMAD family member 6)
- TWIST1 (twist family bHLH transcription factor 1)
- PRAMEF14 (PRAME family member 14)
- PRAMEF33 (PRAME family member 33)
- PRAMEF26 (PRAME family member 26)
- HES5 (hes family bHLH transcription factor 5)
- SMAD7 (SMAD family member 7)
- PRAMEF13 (PRAME family member 13)
- PRAMEF5 (PRAME family member 5)
- PRAMEF8 (PRAME family member 8)
- PRAMEF18 (PRAME family member 18)
- PRAMEF7 (PRAME family member 7)
- PRAMEF6 (PRAME family member 6)
- PRAMEF11 (PRAME family member 11)
- JAG1 (jagged canonical Notch ligand 1)
- PRMT5 (protein arginine methyltransferase 5)
- PRAMEF10 (PRAME family member 10)

Genes annotated directly: involved in, ISS (7):
TBX1, DLL1, SHH, ACVR1B, SMAD2, BMP8B, SMAD3

Complexes and other annotated entities (8):
- GBAF (SWI/SNF) ATP-dependent chromatin remodeling complex, ACTL6A-BICRA-SMARCA2 variant: involved in, NAS PMID:30510198
- GBAF (SWI/SNF) ATP-dependent chromatin remodeling complex, ACTL6A-BICRA-SMARCA4 variant: involved in, NAS PMID:30510198
- GBAF (SWI/SNF) ATP-dependent chromatin remodeling complex, ACTL6A-BICRAL-SMARCA2 variant: involved in, NAS PMID:30510198
- GBAF (SWI/SNF) ATP-dependent chromatin remodeling complex, ACTL6A-BICRAL-SMARCA4 variant: involved in, NAS PMID:30510198
- GBAF (SWI/SNF) ATP-dependent chromatin remodeling complex, ACTL6B-BICRA-SMARCA2 variant: involved in, NAS PMID:30510198
- GBAF (SWI/SNF) ATP-dependent chromatin remodeling complex, ACTL6B-BICRA-SMARCA4 variant: involved in, NAS PMID:30510198
- GBAF (SWI/SNF) ATP-dependent chromatin remodeling complex, ACTL6B-BICRAL-SMARCA2 variant: involved in, NAS PMID:30510198
- GBAF (SWI/SNF) ATP-dependent chromatin remodeling complex, ACTL6B-BICRAL-SMARCA4 variant: involved in, NAS PMID:30510198

Identifier: GO:0045596
Synonyms: down regulation of cell differentiation; down-regulation of cell differentiation; downregulation of cell differentiation
Parent terms: is a regulation of cell differentiation; is a negative regulation of cellular process; is a negative regulation of developmental process
Regulates: negatively regulates cell differentiation
Child terms with annotated genes: negative regulation of cell fate commitment (10); negative regulation of epithelial to mesenchymal transition (56); negative regulation of cell development (227); negative regulation of macrophage derived foam cell differentiation (14); negative regulation of epithelial cell differentiation (41); negative regulation of chondrocyte differentiation (18); negative regulation of fat cell differentiation (54); negative regulation of myeloid cell differentiation (69); negative regulation of myoblast differentiation (20); negative regulation of neuron differentiation (37); negative regulation of osteoblast differentiation (58); maintenance of animal organ identity (5); negative regulation of muscle cell differentiation (61); negative regulation of hematopoietic progenitor cell differentiation (13); negative regulation of endodermal cell differentiation (3); negative regulation of myofibroblast differentiation (7); negative regulation of cardiocyte differentiation (13); negative regulation of mesodermal cell differentiation (2); negative regulation of stem cell differentiation (19); negative regulation of skeletal muscle cell differentiation (7); negative regulation of vasculogenesis (2)
